Organism: Homo sapiens
Source: Enrichr library Rummagene transcription factors
Set type: gene sets mined from supplementary tables of open-access papers
Resource: https://rummagene.com/

Genes (114):
- ACE (angiotensin I converting enzyme)
- ACTA2 (actin alpha 2, smooth muscle)
- AHCY (adenosylhomocysteinase)
- ANGPTL7 (angiopoietin like 7)
- AQP1 (aquaporin 1 (Colton blood group))
- AQR (aquarius intron-binding spliceosomal factor)
- ARL15 (ARF like GTPase 15)
- ATG4C (autophagy related 4C cysteine peptidase)
- AVP (arginine vasopressin)
- C1QB (complement C1q B chain)
- CABP5 (calcium binding protein 5)
- CAPN11 (calpain 11)
- CCL21 (C-C motif chemokine ligand 21)
- CCL8 (C-C motif chemokine ligand 8)
- CD300LF (CD300 molecule like family member f)
- CD4 (CD4 molecule)
- CD74 (CD74 molecule)
- CDK5RAP1 (CDK5RAP1 mitochondrial tRNA methylthiotransferase)
- CFL1 (cofilin 1)
- CLCNKA (chloride voltage-gated channel Ka)
- CLCNKB (chloride voltage-gated channel Kb)
- CPNE1 (copine 1)
- CPPED1 (calcineurin like phosphoesterase domain containing 1)
- CYP17A1 (cytochrome P450 family 17 subfamily A member 1)
- CYP2F1 (cytochrome P450 family 2 subfamily F member 1)
- CYP2F2P (cytochrome P450 family 2 subfamily F member 2, pseudogene)
- DCAF12L1 (DDB1 and CUL4 associated factor 12 like 1)
- DCAF12L2 (DDB1 and CUL4 associated factor 12 like 2)
- DCXR (dicarbonyl and L-xylulose reductase)
- DNAJB8 (DnaJ heat shock protein family (Hsp40) member B8)
- DYDC2 (DPY30 domain containing 2)
- FAM13C (family with sequence similarity 13 member C)
- FKBP1A (FKBP prolyl isomerase 1A)
- FKBP1C (FKBP prolyl isomerase family member 1C)
- FMOD (fibromodulin)
- FMR1NB (FMR1 neighbor)
- FOS (Fos proto-oncogene, AP-1 transcription factor subunit)
- FOXP1 (forkhead box P1)
- GCNT1 (glucosaminyl (N-acetyl) transferase 1)
- GFAP (glial fibrillary acidic protein)
- GNG7 (G protein subunit gamma 7)
- GOLGB1 (golgin B1)
- GPNMB (glycoprotein nmb)
- HEBP1 (heme binding protein 1)
- HERC2 (HECT and RLD domain containing E3 ubiquitin protein ligase 2)
- HLA-DRB1 (major histocompatibility complex, class II, DR beta 1)
- HLA-DRB3 (major histocompatibility complex, class II, DR beta 3)
- HLA-DRB4 (major histocompatibility complex, class II, DR beta 4)
- HLA-DRB5 (major histocompatibility complex, class II, DR beta 5)
- IER5 (immediate early response 5)
- IGF1 (insulin like growth factor 1)
- IGF2 (insulin like growth factor 2)
- IQSEC3 (IQ motif and Sec7 domain ArfGEF 3)
- IRAK2 (interleukin 1 receptor associated kinase 2)
- IRGM (immunity related GTPase M)
- KCNJ6 (potassium inwardly rectifying channel subfamily J member 6)
- KCTD11 (potassium channel tetramerization domain containing 11)
- KDR (kinase insert domain receptor)
- KRT18 (keratin 18)
- LAMC2 (laminin subunit gamma 2)
- LCN2 (lipocalin 2)
- LGR5 (leucine rich repeat containing G protein-coupled receptor 5)
- LRIG1 (leucine rich repeats and immunoglobulin like domains 1)
- LRP6 (LDL receptor related protein 6)
- MRGPRG (MAS related GPR family member G)
- NANOG (Nanog homeobox)
- NANOGP1 (Nanog homeobox pseudogene 1)
- NANOGP8 (Nanog homeobox retrogene P8)
- NLRC5 (NLR family CARD domain containing 5)
- NPPA (natriuretic peptide A)
- NTNG1 (netrin G1)
- OCEL1 (occludin/ELL domain containing 1)
- OMP (olfactory marker protein)
- OTX2 (orthodenticle homeobox 2)
- OXT (oxytocin/neurophysin I prepropeptide)
- PATJ (PATJ crumbs cell polarity complex component)
- PER1 (period circadian regulator 1)
- PIGN (phosphatidylinositol glycan anchor biosynthesis class N)
- PMCH (pro-melanin concentrating hormone)
- PMCHL1 (pro-melanin concentrating hormone like 1 (pseudogene))
- PMCHL2 (pro-melanin concentrating hormone like 2 (pseudogene))
- PPP1R16B (protein phosphatase 1 regulatory subunit 16B)
- PRKCD (protein kinase C delta)
- PRL (prolactin)
- PRLR (prolactin receptor)
- PRM1 (protamine 1)
- PRSS37 (serine protease 37)
- RABGAP1 (RAB GTPase activating protein 1)
- RGS9 (regulator of G protein signaling 9)
- RNASE4 (ribonuclease A family member 4)
- RNASEH2A (ribonuclease H2 subunit A)
- RS1 (retinoschisin 1)
- RXRG (retinoid X receptor gamma)
- S100A5 (S100 calcium binding protein A5)
- SDC4 (syndecan 4)
- SHANK1 (SH3 and multiple ankyrin repeat domains 1)
- SHC4 (SHC adaptor protein 4)
- SLC17A6 (solute carrier family 17 member 6)
- SLN (sarcolipin)
- ST6GALNAC1 (ST6 N-acetylgalactosaminide alpha-2,6-sialyltransferase 1)
- STRAP (serine/threonine kinase receptor associated protein)
- SV2C (synaptic vesicle glycoprotein 2C)
- SYN3 (synapsin III)
- SYT10 (synaptotagmin 10)
- TBX22 (T-box transcription factor 22)
- TIMM9 (translocase of inner mitochondrial membrane 9)
- TNNT2 (troponin T2, cardiac type)
- TRH (thyrotropin releasing hormone)
- TSPAN18 (tetraspanin 18)
- VILL (villin like)
- VIPR2 (vasoactive intestinal peptide receptor 2)
- VTI1A (vesicle transport through interaction with t-SNAREs 1A)
- WDR86 (WD repeat domain 86)
- WFDC13 (WAP four-disulfide core domain 13)

Gene set: PMC4774101-13024 2016 87 MOESM3 ESM.xlsx-Table S9-COMMON DEGs IN AT LEAST 3 OUT OF 4 CONDITIONS TCF23
Study: PMC4774101
